# hsa-miR-151b

Organism: Homo sapiens
Source: Harmonizome dataset TargetScan Predicted Conserved microRNA Targets
Set type: microRNA
Association: target gene-microRNA associations predicted using conserved miRNA seed sequences
Measurement: association by computational motif search

Genes (10):
SEZ6L, NTRK2, N4BP1, CASZ1, JADE2, WIPI2, WNT1, SOX12, RIMBP2, SLC12A5

Link: http://www.targetscan.org/cgi-bin/targetscan/vert_70/targetscan.cgi?mirg=hsa-miR-151b
